GO term: Schwann cell proliferation
Species: Gallus gallus
Database: Gene Ontology annotations
Description: The multiplication or reproduction of Schwann cells, resulting in the expansion of their population. Schwann cells are a type of glial cell in the peripheral nervous system.
Identifier: GO:0014010
Parent terms: is a glial cell proliferation
Aspect: biological process
Evidence codes: IEA electronic annotation

Genes annotated directly (1):
- NF2 (neurofibromin 2): involved in, IEA
